Gene list: Childhood Acute Monoblastic Leukemia
Species: Homo sapiens
Database: Harmonizome dataset DisGeNET Gene-Disease Associations
Link: https://www.disgenet.org/browser/0/1/0/C0279645
Set type: disease
Association: gene-disease associations curated from genetic association studies
Measurement: genetic association by data aggregation from genome-wide association and other genetic association studies

Genes (18):
JAK2, IL2RG, CD44, MLLT10, NPM1, IL2, KMT2A, FANCB, SRSF2, CBL, RUNX1T1, GPHN, MCL1, RUNX1, ASXL1, AURKB, AURKA, TET2
